# positive regulation of exit from mitosis

Organism: Saccharomyces cerevisiae S288C
Source: Gene Ontology annotations
Aspect: biological process
Evidence codes: IGI genetic interaction; IMP mutant phenotype

Any process that activates or increases the rate of progression from anaphase/telophase (high mitotic CDK activity) to G1 (low mitotic CDK activity).

Genes annotated directly (7):
- ESP1 (separase): involved in, IGI with SPO12, BNS1 PMID:14551257; IMP PMID:14551257; IMP PMID:27418100
- LTE1 (mitotic regulator LTE1): involved in, IMP PMID:27798238
- TEM1 (Ras family GTPase TEM1): involved in, IMP PMID:21321099
- SPO12 (Spo12p): involved in, IGI with CDC15, MAD1 (happens during mitotic anaphase A) PMID:11832211; IMP (happens during mitotic anaphase A) PMID:11832211; IMP PMID:27418100
- NUD1 (Nud1p): involved in, IGI with LTE1 PMID:11101520; IGI with SPO12 PMID:11101520; IGI with CDC14 PMID:11101520; IMP PMID:11101520; 1 more
- SLK19 (Slk19p): involved in, IGI with SPO12, BNS1 PMID:14551257; IMP PMID:14551257; IMP PMID:27418100
- GLC7 (type 1 serine/threonine-protein phosphatase catalytic subunit GLC7): acts upstream of or within, IGI with GLC7 PMID:37690059

Identifier: GO:0031536
Synonyms: up regulation of exit from mitosis; up-regulation of exit from mitosis; upregulation of exit from mitosis
Parent terms: is a regulation of exit from mitosis; is a positive regulation of mitotic cell cycle phase transition
Regulates: positively regulates exit from mitosis
